Organism: Homo sapiens
Source: DISEASES (Jensen lab), knowledge channel; confidence from 1 to 5

Genes annotated directly: confidence 5, MedlinePlus (28):
CD247 HLA-G IL2RB ZFP36L1 FAS LACC1 HLA-DQA1 RUNX1 IL2RA MIF TRAF1 CTLA4 TNF HLA-B IL6 HLA-DRB1 HLA-A UBE2L3 TYK2 ANKRD55 HLA-DPB1 SLC11A1 PTPN22 TNFAIP3 CCN6
HLA-DQB1 STAT4 PTPN2

Term: ICD10:M084
